Organism: Rattus norvegicus
Source: Gene Ontology annotations
Aspect: molecular function
Evidence codes: IBA biological aspect of ancestor; IDA direct assay; IEA electronic annotation; IMP mutant phenotype; ISO sequence orthology; ISS sequence or structural similarity; TAS traceable author statement

Genes annotated directly (10):
- Nox4: enables, IDA PMID:15322091; IDA PMID:16135519; IBA; ISO
- Duox2: enables, IBA
- Cyba (cytochrome b-245 alpha chain): contributes to, IMP PMID:8798532; IBA; IEA; ISO
- Nox1: enables, IDA PMID:10485709; TAS PMID:11832489; IMP PMID:25228390; IBA; 1 more
- Cybb (cytochrome b-245 beta chain): contributes to, IEA; ISO | enables, IBA; IEA; ISO
- Ncf1 (neutrophil cytosolic factor 1): enables, IEA; ISO
- Nox3: enables, ISS; IBA; IEA; ISO
- Duox1: enables, IBA
- Ncf2 (neutrophil cytosolic factor 2): contributes to, ISO
- Nos3 (nitric oxide synthase 3): enables, ISO

Shown not to apply (1):
- Nox4 : enables, ISO

GO term: superoxide-generating NAD(P)H oxidase activity
Catalysis of the reaction: NAD(P)H + O2 = NAD(P)H + O2-.
Identifier: GO:0016175
Parent terms: is a oxidoreductase activity, acting on NAD(P)H, oxygen as acceptor
Child terms with annotated genes: superoxide-generating NADPH oxidase activity (4)
